Phenotype: abnormal endocytosis
Species: Schizosaccharomyces pombe
Database: PomBase single-locus phenotype annotations
Description: A cellular process phenotype in which endocytosis is abnormal. Endocytosis is a vesicle-mediated transport process in which cells take up external materials or membrane constituents by the invagination of a small region of the plasma membrane to form a new membrane-bounded vesicle. A phenotype may affect endocytosis of all cargoes, or of specific cargo such as a particular protein.
Identifier: FYPO:0003886
Synonyms: abnormal actin-mediated endocytosis; endocytosis defects
Parent terms: is a abnormal cellular process
Child terms with annotated genes: abnormal endocytosis during vegetative growth (27); abolished endocytosis during meiotic interphase II (1); decreased endocytosis during meiotic cell cycle (4); decreased rate of endocytosis during nitrogen starvation (1)

Genes whose perturbation gives this phenotype (1):
- pub1 (HECT-type ubiquitin-protein ligase E3 Pub1): pub1delta (deletion, cell growth assay) PMID:24454826

Further genes annotated to more specific terms (28):
eng2, any1, cdc15, sec3, cnx1, sid2, btn1, cat1, cdc7, bzz1, sid1, end4, shk1, atm1, arp2, erg2, vps901, asp1, fim1, ypt7, act1, myo1, ank1, tea2, smn1,
wsp1, sec8, dip1
